# transverse myelitis

Organism: Rattus norvegicus
Source: Alliance of Genome Resources disease annotations
Evidence codes: IEA electronic annotation

A myelitis that is characterized by a band-like sensation across the trunk of the body, with sensory changes below.

Associated genes (2):
- Il6 (interleukin 6): marker via orthology, IEA based on IL6 (Hsa)
- Aqp4 (aquaporin 4): implicated via orthology, IEA based on AQP4 (Hsa)

Further genes annotated to more specific terms (16):
- Cd59b (CD59b molecule)
- Chi3l1 (chitinase 3 like 1)
- Chi3l3 (chitinase 3-like 3)
- Chia (chitinase, acidic)
- Chial1 (chitinase acidic-like 1)
- Chit1 (chitinase 1)
- Il21 (interleukin 21)
- Mmp9 (matrix metallopeptidase 9)
- Mog (myelin oligodendrocyte glycoprotein)
- Nefh (neurofilament heavy chain)
- Nefl (neurofilament light chain)
- RT1-B (RT1 class II, locus B)
- RT1-Bb (RT1 class II, locus Bb)
- RT1-Db1 (RT1 class II, locus Db1)
- RT1-Db2 (RT1 class II, locus Db2)
- S100b (S100 calcium binding protein B)

Identifier: DOID:0080743
Synonyms: acute transverse myelitis; Demyelinative Myelitis; Necrotizing Myelitis; Paraneoplastic Myelitis; Postinfectious Myelitis; Postvaccinal Myelitis
Parent terms: is a myelitis; is a Nervous System Paraneoplastic Syndromes; is a Demyelinating Autoimmune Diseases, CNS
Child terms with annotated genes: neuromyelitis optica (18)
